# positive regulation of platelet-derived growth factor receptor-beta signaling pathway

Organism: Rattus norvegicus
Source: Gene Ontology annotations
Aspect: biological process
Evidence codes: IBA biological aspect of ancestor; IEA electronic annotation; ISO sequence orthology

Any process that activates or increases the frequency, rate or extent of platelet-derived growth factor receptor-beta signaling pathway.

Genes annotated directly (3):
- Hip1 (huntingtin interacting protein 1): involved in, ISO
- Hip1r (huntingtin interacting protein 1 related): involved in, IBA; IEA; ISO
- Src (SRC proto-oncogene, non-receptor tyrosine kinase): acts upstream of or within, ISO

Identifier: GO:2000588
Synonyms: positive regulation of betaPDGF receptor signaling pathway; positive regulation of PDGF receptor-beta signaling pathway; positive regulation of PDGFR-beta signaling pathway; positive regulation of platelet-derived growth factor receptor-beta signalling pathway
Parent terms: is a positive regulation of platelet-derived growth factor receptor signaling pathway; is a regulation of platelet-derived growth factor receptor-beta signaling pathway
Regulates: positively regulates platelet-derived growth factor receptor-beta signaling pathway
